tentacle
Homo sapiens, Harmonizome dataset TISSUES Text-mining Tissue Protein Expression Evidence Scores

Any of various elongate flexible usually tactile or prehensile processes borne by animals and especially invertebrates chiefly on the head or about the mouth. (BRENDA Tissue and Enzyme Source Ontology, BTO_0001357)

Set type: tissue
Association: protein-tissue associations from automated text-mining of biomedical literature
Measurement: association by text-mining

Genes (135):
TIMM9 PITRM1 PIGY TIMM8A ENOX1 TIMM13 TIMM22 TIMM10 TMOD4 COL26A1 ARL5B TIMM17A CARMIL1 PIWIL1 BTNL2 HOOK1 NPS CCDC62 TIMM23 NDUFA9 POR RFK CPN1 STT3A TCERG1
MGAM SCNN1D ATL1 EIF4G2 PEX19 RBBP9 DNASE1 ANK1 MYH1 PRDX4 LYZ TOLLIP PLA2G1B PLA2G2D PARVA SPSB1 FZD2 GRIN1 BMP5 ASCL2 CDH23 ASIC2 GLIS2 WNT3 TPM1
SIX4 PPP1R12A TXN TYR LGMN AFDN MON1A MNX1 MARCHF7 BACE1 LHX2 ADAR KLK11 TPM2 GALT IQGAP1 ACHE CRY2 NPC2 PPP6C PPP5C PPP3CC MB PPP2CB MYO7A
SIX3 NPC1L1 SOX3 PPEF1 DNAH8 PPP1CB DECR1 ASMT STAB2 PPP3CB S100B PYCR1 PPP1CC SLC32A1 SLC3A2 PRF1 PPP3CA GP6 ALB FZD1 SIX1 FMN1 GLO1 MBL2 PROS1
PPP4C CAV2 CDH11 PPP1CA GPANK1 CST4 HADH PDXK PTK7 APCS CRY1 DBI IFT122 PPP2CA NPC1 APEH CCNA2 KCNA2 PKLR HSPA4 PTS FUT4 FTL PFN4 FTH1
CHRNA4 TAC1 ITGA2 PKM SRSF1 LATS1 AANAT JUP RNASE1 ELAVL1
